# thyroid gland carcinoma

Organism: Homo sapiens
Source: Rat Genome Database disease ontology annotations
Further genes annotated only to more specific terms: 8551
Evidence codes: HEP high-throughput expression pattern; IAGP association of genotype and phenotype; IDA direct assay; IEP expression pattern; ISO sequence orthology

A thyroid gland cancer that has material basis in epithelial cells.

Genes annotated directly (21):
- ATP6V0C (ATPase H+ transporting V0 subunit c): disease progression, IDA PMID:30884810
- BIRC3 (baculoviral IAP repeat containing 3): disease progression, HEP PMID:31964418
- BIRC5 (baculoviral IAP repeat containing 5): exacerbates, HEP PMID:31964418
- BIRC7 (baculoviral IAP repeat containing 7): disease progression, HEP PMID:31964418
- CD34 (CD34 molecule): treatment, IEP PMID:32626543
- CD93 (CD93 molecule): treatment, IEP PMID:32626543
- CDH5 (cadherin 5): treatment, IEP PMID:32626543
- CHEK2 (checkpoint kinase 2): IAGP from ClinVar; IAGP from ClinVar PMID:10617473
- CREBBP (CREB binding lysine acetyltransferase): IAGP from ClinVar
- EMCN (endomucin): treatment, IEP PMID:32626543
- FLT1 (fms related receptor tyrosine kinase 1): treatment, IEP PMID:32626543
- FLT4 (fms related receptor tyrosine kinase 4): treatment, IEP PMID:32626543
- KDR (kinase insert domain receptor): treatment, IEP PMID:32626543
- MIR181B1 (microRNA 181b-1): IEP PMID:16728577; ISO PMID:16728577
- MIR221 (microRNA 221): IEP PMID:16728577; ISO PMID:16728577
- MIR222 (microRNA 222): IEP PMID:16728577
- MSH6 (mutS homolog 6): IAGP from ClinVar PMID:10537275
- MYCBP2 (MYC binding protein 2): treatment, IEP PMID:36582246
- POT1 (protection of telomeres 1): IAGP from ClinVar PMID:25741868
- PTPRB (protein tyrosine phosphatase receptor type B): treatment, IEP PMID:32626543
- ROBO4 (roundabout guidance receptor 4): treatment, IEP PMID:32626543

Identifier: DOID:3963
Synonyms: thyroid carcinoma; thyroid carcinomas; thyroid head and neck cancer
Parent terms: is a thyroid cancer; is a carcinoma
Child terms with annotated genes: anaplastic thyroid carcinoma (3); thyroid gland adenocarcinoma (8561); medullary thyroid carcinoma (5)
